TG(24:1(15Z)/20:2n6/20:4(8Z,11Z,14Z,17Z))
Homo sapiens, Harmonizome dataset HMDB Metabolites of Enzymes

Link: http://www.hmdb.ca/metabolites/HMDB52200
Set type: metabolite
Association: protein-metabolite associations by manual literature curation
Measurement: association by literature curation

Genes (34):
APOA1, APOA4, APOA5, APOB, APOC3, APOE, CD36, CEL, CES1, CETP, CPT1A, CPT1B, CPT2, DGAT1, DGAT2, LIPA, LIPC, LIPE, LIPF, LIPG, LPL, MGLL, MOGAT1, MOGAT2, MOGAT3,
MTTP, P4HB, PLB1, PNLIP, PNLIPRP1, PNLIPRP2, PNPLA3, PNPLA4, SLC27A1
